VDR (vitamin D receptor)
Homo sapiens, ChEA3 tissue library, adipose

Content: genes co-expressed with the factor in samples of this tissue

Co-expressed genes (300):
PTK7, SEC24D, DDAH1, FN1, TENM2, HIF1A, BASP1, CDH11, ALPK2, FKBP10, P4HA2, RAI14, KCNK2, LOX, GARS1, MFAP2, LAYN, TPBG, MEIS3, RAB23, DEPDC7, TLCD3A, CALU, FAP, MMP14,
TMED3, COL6A2, P3H3, P3H4, MMP2, MTHFD2, MTHFD1L, IKBIP, EMILIN1, MINAR1, GPR176, PDIA5, P4HA1, SLC2A10, RECK, BAG2, CERCAM, CTHRC1, THBS1, LRP12, GPX8, RUNX2, CLEC11A, KIF3C, TPM4,
MRC2, TSPAN5, SH3BP4, COL1A2, CREB3L1, FRMD6, ZSWIM4, IGF2BP2, SPOCK1, COL5A1, CBS, TRPV4, CKAP4, ALDH1L2, P4HA3, COL6A3, COL6A1, ERCC2, SCN8A, CCDC136, CEMIP, SLC6A9, OSBPL3, EVA1A, TMEM263,
QSOX1, PTX3, C9orf50, ARNT2, FLNC, HS3ST3B1, NUDT11, RCN3, VASN, GALNT10, HHIPL1, PYCR1, MTCL1, COL16A1, ALDH18A1, PDLIM2, PTGS1, CNN2, ELOVL4, COL3A1, TRAM2, SERPINH1, MARCHF4, KIF26B, SMYD3,
MBOAT2, UCK2, FHL3, NXN, KDM5B, PRR16, MYOF, PLIN3, NCS1, SCRN1, PRKCA, LOXL1, LMO7, EXT2, BAX, C12orf75, TPM2, ARSJ, ARMCX2, CHPF2, SSTR1, PLOD1, TMEM171, BRSK1, OSTC,
RAB11FIP5, SDC4, RPL29P19, MICAL2, ULBP1, KCTD17, GRIN2D, PCDHGB5, PCDHGA12, FHOD3, ADM2, P3H1, RAB34, SEC61A1, ERO1A, PRKD1, SLC16A3, ULBP2, EVC, PHETA2, EDA2R, BEND6, GALNT5, PTTG1IP, NREP,
IL36R, CNTNAP1, PCOLCE, FKBP11, SLC7A1, CCDC74A, SH3PXD2B, GAS6, MTX1LP, SLC13A3, NEK6, TWSG1, REXO2, LOXL2, LMAN1, TMEM240, B3GNT9, CACNA1C, ATP8B2, SHMT2, MARS1, SSH1, CDH2, PODNL1, ADAM10,
MYDGF, GOLM1, AFAP1, MARCKS, CCN1, WNT5A, CHAC1, PANX1, EPHB3, OLFML3, SORCS2, NNMT, PDLIM7, NIBAN2, CMKLR2, POFUT2, SCARF2, ITGA5, ZFP69B, FAS, STT3A, POPDC3, HS6ST1, P4HB, BICC1,
FRMPD4, FOXD1, ZNF668, RGS7, BCAT1, CPLANE2, SLC38A2, LTBP2, ITGA11, PLXNA1, ANKRD34A, CBARP, POGLUT2, DRAM1, GPR161, CCIN, FZD1, HEPH, TSHZ3, TUSC3, NRSN2, TGFBI, CLSTN1, FAM3C2P, DZIP1,
YIPF5, NFATC4, LRRC42, SLC38A1, ITGBL1, HS3ST3A1, PDLIM4, HSPA13, ARMC9, TMEM119, SLC35B2, NT5DC2, CLIP2, PLOD3, RPGRIP1L, GSDME, TGFBR1, MSANTD3, IER5L, JAM3, TENM3, SOX12, KIAA1549L, FSCN1, GPSM1,
VEPH1, MARVELD1, SNAI2, TNFRSF12A, DDOST, THSD4, RAB33A, GLI2, MVP, LRRC8E, VEGFC, HAGHL, TGFB1I1, RRBP1, KDELR2, MOXD1, ASNS, GNB4, ADAMTS2, CLDN11, KLF16, EPRS1, FOXL1, MYO1E, TXNDC5,
TPST1, ZNF425, ZNF497, CCDC8, SERPINB7, RPS2P7, CYP1B1, WASF1, COPB2, AHRR, NAT14, HYCC1, WNT5B, PCDHGA11, RAB3B, COL5A2, TMEM200A, ZNF215, XPOT, PRAF2, LIMK1, PSAT1, SNX18, ROR2, GLT8D2
